Transcription factor: ZNF57 (zinc finger protein 57)
Species: Homo sapiens
Database: ChEA3 tissue library, upper GI
Content: genes co-expressed with the factor in samples of this tissue

Co-expressed genes (300):
H2BP2, CH17-385C13.2, OGFRL1, MRPL46, CCDC196, RP11-407P15.1, ZNF727, FAM86KP, CSPG4P10, RP11-611O2.3, RP11-250H24.2, HAPSTR1, RP11-343C2.9, NEURL4, TTC36, RP11-505K9.4, ZNF337, RPL23AP34, ZBTB45P1, RP11-553K23.2, KIAA0040, AC243587.1, HMGN2P5, FAM25G, MALL,
AP000304.12, GABRP, ADGRG3, CDK3, MUC22, TSLP, FIGNL2, RP11-123K3.4, RP11-295P9.13, PPP1R2, RP1-20N18.10, RP11-23J9.7, HCG22, RP11-274B21.2, LGALS9B, AC018804.6, ST3GAL1P1, CSPG4P13, CTC-250P20.2, RP11-119D9.4, SYT14P1, RP4-614O4.11, RP13-210D15.9, FTCDNL1, PFN1P4,
YTHDF3, RPS10P14, HNRNPA1P7, PFN1P10, PPP1R9B, SNX18P26, OR5BK1P, RP11-55J15.2, RP11-346J10.2, CYP4F29P, AC004381.8, RP11-132M7.2, TRGV2, CPEB2, AC096579.13, FMO2, CLDN34, LDC1P, MAL2, TTN, RPL29P23, ANKRD20A17P, CTD-2547E10.6, SIGLEC22P, TSSK1B,
AL450992.6, KRT37, STRIP1, RP11-100G15.12, SPDYE18, RBMY2CP, RBMY2DP, C5orf67, EIF4BP2, RP11-84A14.6, TSSK2, CYP4F25P, RP11-440I14.4, CYP4A26P, AC114737.3, SAA4, AQP2, RP11-369J21.13, RP11-141C7.5, RP11-392E22.5, BMS1P3, CALML3, CTD-2285G11.1, AC007272.3, RP11-403I13.9,
RP11-58C22.1, GPR79P, NUP210P3, RP11-1036E20.7, TUBA3E, PPP1R2P1, DPPA2P4, IGHGP, TRBV27, AC010642.2, AC003958.1, KRT41P, NBPF7P, PKD1L3, RP11-96A1.4, TRIM17, RP11-27I1.4, ACOT6, AP005242.1, RP11-69H7.2, RP11-274B21.13, MED28P7, RP11-236F9.2, MT1DP, WHR1B,
GCSHP3, TUBA3D, RP11-23J9.6, CH17-478G19.2, RP11-645C24.4, NBPF5P, XXBAC-BPG32J3.20, XXBAC-BPG181B23.6, RP11-690I21.3, SAA2-SAA4, RP11-231I13.2, RP11-1221G12.2, OOSP1, PCBP2P1, RP11-404P21.9, KRTAP5-2, KRT18P7, RP11-73B2.6, IFITM4P, TMSB4XP6, LRRC37A15P, AC027682.1, RBMY2BP, RNF2P1, IGKJ2,
RP11-495P10.10, RP11-885B4.2, RP11-119F19.4, ADAM21, RP11-193F5.4, PDZK1P1, RP11-15B24.3, OR1H1P, OR52V1P, SPTLC1P1, HHATL, FAM25BP, RP11-702H23.2, AC010547.9, IGKV1D-33, RP3-511B24.5, PGBD4P3, OR6E1P, IMPA1P1, AGAP13P, GRIFIN, RP11-403P17.5, REG3G, PRSS51, ALX3,
IGKJ1, RP11-262H14.11, OR7E28P, RP11-303G3.6, MRPS6P2, ANTXRLP1, ALDH3B2, BMS1P7, AC131097.4, DDIT4L, PARP4P3, OR5BA1P, TRGV1, DUXAP8, OR5BT1P, CTD-2313N18.7, UBE2L4, DEFB109B, ANTXRL, RPL23AP1, FAM91A3P, CDRT15, AP002884.2, RP11-113K21.3, IGKJ4,
CPO, RP11-157L3.6, PRAC2, SPATA20P1, FRG2KP, MT1CP, CATSPERZ, RP11-192N10.2, TPBGL, OR8T1P, RP5-1173I20.1, SPDYE5, ZBTB32, LA16C-306E5.2, BMS1P21, GAPDHS, GPR78, OR6F1, IGHE, BP-2171C21.2, AC144568.4, CTD-2575K13.6, MT1X, TRGV5, AC007389.1,
FDPSP7, AC073464.7, RP11-402G3.5, IFNWP19, NLRP3P1, RP11-65N13.6, MYBPC1, RAB40AL, GRPR, FAM25A, HMGN2P27, LY6L, RP11-50E11.2, SFTA3, RP11-403F21.4, PARP1P2, RP11-723O4.3, RP1-172N19.1, NIPA2P1, RP13-228J13.10, CDRT15P1, RP5-1065J22.4, SIGLEC6, AC093724.2, HPD,
SERTM2, RNY4P13, TRGV3, UBE2L2, RP3-465N24.5, RBMY2AP, UBE2Q2P11, ZNF316, AC055876.1, GKN3P, RP11-12A20.11, HCG27, UMOD, KRT8P46, RP11-403I13.4, BLID, KCNK4, CYP2G1P, RP11-402G3.3, DRC11L, FAM90A12, LDHAL6B, NUS1P2, PRR13P1, RP11-346M5.1,
RP11-506K19.1, VWFP1, RP11-848G14.2, ZNF705EP, RP11-475I24.9, KRT18P60, RPL23AP51, C3orf80, UOX, FAM25C, CEACAM20, TRGV4, CAPN3, ORM1, TP53TG3D, VENTXP6, AKR1C8, CCND2P1, ZNF710, FAM187B2P, NRN1L, RP11-119J18.1, PPP1R2P2, RP11-508N22.9, ANKRD18CP
